# inorganic phosphate transmembrane transporter activity (GO:0005315)

Organism: Mus musculus
Source: miEAA, GO Annotations indirect mature

microRNAs (13):
mmu-let-7b-5p, mmu-miR-1199-5p, mmu-miR-1306-5p, mmu-miR-141-3p, mmu-miR-17-5p, mmu-miR-1971, mmu-miR-1981-5p, mmu-miR-19b-3p, mmu-miR-301b-3p, mmu-miR-340-5p, mmu-miR-590-3p, mmu-miR-758-3p, mmu-miR-7b-5p
